Transcription factor: ZNF444 (zinc finger protein 444)
Species: Homo sapiens
Database: ChEA3 tissue library, prostate
Content: genes co-expressed with the factor in samples of this tissue

Co-expressed genes (300):
MZF1, PTOV1, GGA1, TUBGCP6, MAN2C1, AP1G2, CSAD, TBC1D17, MAU2, LENG8, HSF4, PLA2G6, CDK10, SUGP2, SNRNP70, SH2B1, KMT2B, ENGASE, GIGYF1, MAPK8IP3, AKT2, SGSH, NISCH, SGSM2, NEIL1,
TSC2, DOCK6, CCDC57, TMC4, SLC12A9, MBD6, CYBC1, SIN3B, TMEM198B, INO80E, MLLT6, TSPOAP1, GAK, TAF1C, PICK1, PNKP, PRR12, LTBP3, MYO15B, FCSK, NPIPA1, EPN1, ADCY6, SLC27A1, LRCH4,
PNPLA7, ULK1, D2HGDH, MGRN1, NCOR2, PKD1, EXD3, RABEP2, PKD1P6, PCED1A, AP5Z1, NSUN5P1, ZACN, SYMPK, PILRB, FLYWCH1, CABIN1, CLK3, SLC25A29, SLC25A42, KDM4B, FHIP2B, TNRC18, IDUA, CYTH2,
PLXNB1, NUMA1, PPP6R2, RTEL1-TNFRSF6B, HDAC7, LMF1, DENND6B, FAM193B, SEMA4C, HOOK2, TCF25, CSNK1D, GRAMD1A, ENTPD6, ERBB2, TTLL3, IFT27, TMEM184A, PPP1R12C, CICP14, CCDC159, PKD1P1, ARHGAP33, EVL, CUL9,
TRPM4, WDR90, FBXL8, NFATC4, FOXP4, ABR, PIP5K1C, BICRA, FBXW4, ACIN1, TMEM94, ZMIZ2, ASPSCR1, MAP3K12, LAMB2, SH3GLB2, ZNF76, FLCN, TNS2, EXOC7, GABBR1, CBFA2T2, TNK2, GTF2IP13, NPDC1,
ZNF316, DLGAP4, ATN1, RECQL5, ZNF580, SPEG, INPPL1, SRRM2, SNED1, PLXNA3, ATG16L2, TOM1L2, DMPK, PLIN4, ZC3H7B, CHD3, PLXNB3, STAT2, PSD4, PIGQ, CNOT12, KMT2D, PIEZO1, SETD1B, CDK5RAP3,
PACS2, ARFGAP1, HEXD, RP11-5A19.5, SAMD4B, EHMT1, MUM1, AFMID, ANKS3, RP4-800G7.2, P4HTM, ARAP1, ENDOV, RP11-958N24.1, USP20, ZSCAN18, L3MBTL1, FBRSL1, NADSYN1, EME2, GATD1, EHMT2, TMEM63A, ACBD4, HEMK1,
WASH2P, TYK2, EML3, KMT5C, RANBP3, PLEKHM1P1, TRAPPC12, CAPS, BAHCC1, CC2D1A, RP11-192H23.4, VMAC, WHRN, CALCOCO1, PPIL2, BBS5, RGL2, RP11-274B21.3, UVSSA, UNK, SHANK2, SYNGAP1, PLCG1, HDAC10, DMWD,
IRF3, CRAMP1, CERS4, LRP1, ZNF446, CAMTA2, DNAH1, TSNARE1, STK36, HDAC6, MICALL2, MECP2, NBEAL2, ZNF783, ZSWIM8, COL18A1, SEC31B, IFT140, BRF1, MCF2L, ADD1, DIP2A, PLXNB2, SF1, STAG3L5P,
CFAP410, KANK2, GNPTG, TEPSIN, WNK2, CYP2D6, SPPL2B, KATNIP, CBX7, APBB3, DGKD, C15orf40, PTPN23, TOM1, CIRBP, TPCN2, RABL2B, SLC26A11, SUN2, ENOSF1, PRR36, SHC2, ZNF862, SIPA1L3, ATF6B,
GLI4, WNK4, ITPKB, ZNF335, RAB11FIP3, SLC16A8, ARHGEF17, PIGL, SGSM3, FBRS, JPH2, STAG3L3, KLHDC4, NOL3, ADAM33, HPS4, CTBP1, ZNF276, LTBP4, ARHGEF1, GOLGA8B, HPN, NCKAP5L, WDR6, ZNF692,
PTPRS, SOX13, TRPV1, TNS1, GRK2, PIGG, PHYKPL, COL4A2, STX16, TTYH3, CCDC40, PACS1, AKAP8L, SIDT2, MLXIP, GOLGA2P7, ANO8, BCAM, PDLIM7, ANKRD13D, GAA, PROB1, SLC38A10, AL589743.1, CACNA1H
